Organism: Saccharomyces cerevisiae S288C
Source: Gene Ontology annotations
Aspect: cellular component
Evidence codes: IEA electronic annotation

Genes annotated directly (2):
- RPR2 (ribonuclease P protein subunit RPR2): part of, IEA
- SNM1 (Snm1p): part of, IEA

Further genes annotated to more specific terms (26):
- RIX1 (Rix1p)
- SEN15 (Sen15p)
- IRE1
- RAI1 (decapping nuclease)
- POP1 (ribonuclease P/MRP protein subunit POP1)
- POP3 (Pop3p)
- RAT1 (ssRNA exonuclease RAT1)
- RPR1 (ncRNA)
- POP5 (RNA-binding protein POP5)
- IPI1 (Ipi1p)
- POP6 (ribonuclease P/MRP protein subunit POP6)
- SEN2 (tRNA splicing endonuclease subunit SEN2)
- POP8 (ribonuclease P)
- RPP1 (RNA-binding RNA processing protein RPP1)
- POP7 (ribonuclease P/MRP protein subunit POP7)
- NME1 (ncRNA)
- POP4 (RNase P/RNase MRP complex subunit)
- RMP1 (Rmp1p)
- GRC3 (polynucleotide 5'-hydroxyl-kinase)
- SEN54 (tRNA splicing endonuclease subunit SEN54)
- LAS1 (rRNA-processing protein LAS1)
- SEN34 (tRNA splicing endonuclease subunit SEN34)
- RPM1 (ncRNA)
- RPM2 (ribonuclease P)
- IPI3 (chromatin-binding/pre-rRNA-processing protein IPI3)
- PSP2 (Psp2p)

GO term: endoribonuclease complex
A protein complex which is capable of endoribonuclease activity.
Identifier: GO:1902555
Parent terms: is a endonuclease complex
Child terms with annotated genes: ribonuclease MRP complex (12); tRNA-intron endonuclease complex (4); ribonuclease P complex (13); Las1 complex (4); rixosome complex (3); Ire1 complex (1)
